Organism: Xenopus tropicalis
Source: Gene Ontology annotations
Aspect: molecular function
Evidence codes: IBA biological aspect of ancestor; IEA electronic annotation

Genes annotated directly (2):
- large2 (LARGE xylosyl- and glucuronyltransferase 2): enables, IEA; IBA
- large1 (LARGE xylosyl- and glucuronyltransferase 1): enables, IEA; IBA

Further genes annotated to more specific terms (8):
gxylt1, gxylt2, poglut1, poglut3, rxylt1, xxylt1, xylt1, xylt2

GO term: xylosyltransferase activity
Catalysis of the transfer of a xylosyl group to an acceptor molecule, typically another carbohydrate or a lipid.
Identifier: GO:0042285
Parent terms: is a pentosyltransferase activity
Child terms with annotated genes: UDP-xylosyltransferase activity (8)
